Organism: Homo sapiens
Source: Harmonizome dataset Pathway Commons Protein-Protein Interactions
Set type: interacting protein
Association: protein-protein associations from low-throughput or high-throughput protein-protein interaction data
Measurement: association by data aggregation

Genes (1436):
MAP3K7, NUP205, RPL27A, DAPK3, DDX3X, JAK1, MED4, HSD17B10, ANKFY1, EPS15L1, CTNND1, BRI3BP, PCK2, HNRNPM, H2AX, COPG2, PSMC3, ERH, DNAJB11, VMAC, GMFB, RBM34, SGPL1, MRPS22, ETFA,
ATG7, ANXA1, STBD1, TAB1, RPLP2, VASP, DGAT2L7P, CDK5, YWHAG, IKBKE, RPL22, RBM39, PPM1B, SFN, CDK3, PUS1, PCDH1, GPC6, TUBB3, CSTB, PTEN, KRT16, EIF4A3, FIP1L1, RPL17,
KPNB1, NHERF1, AP4E1, AP2A2, GABBR1, HBA2, SOS1, VCP, MYL6B, CTSD, PRPF39, CTNNB1, NCOA7, MYOCD, SF3B1, MYH1, RPL18A, MYO18A, MAP3K1, PAICS, DSP, CLASP2, COXFA4, HSPA1B, UGDH,
TIMM44, SRSF3, GOT1, KRT75, PABPN1, YBX3, HTATSF1, ALDOA, HSPD1, CDK7, HSPA4, SLC25A5, DNAJB1, ZNF638, CNOT1, TTPAL, ECPAS, XPO1, GYG1, CAMKK2, EP400, ACTR3, CNN1, PCBP1, PSMC5,
WDR26, DDX6, KRT18, UBTF, RPS18, GYS1, POLR1B, DDX39B, ACTN1, ZFP91, MTDH, RPL21, CDC45, TF, IGKV1-5, ATG4B, PPM1A, STK3, CDK4, ST13, AIFM1, COPA, RPL36, SORBS3, RPL10,
SRSF6, POLR1A, PFN2, PSMD13, CSN2, PSMB5, PRKAB2, SYNE1, SMC4, PABPC5, HDAC2, CCDC106, RPL26, DDX21, VPS41, WNK4, DDX17, RPTN, MIDEAS, DCD, FLNC, FGA, YAE1, ANP32A, DHX15,
RBBP6, DDB1, GABARAPL1, TUFM, PDIA4, SPIN1, CENPF, PPP2CA, VDAC1, SHOC2, EPB41L5, GARS1, HNRNPL, LAD1, DDX5, INPP4B, PIK3CG, SDHA, KATNAL2, CAPN1, LIMK2, HNRNPD, RACK1, LDHA, CFB,
WEE1, SEC24B, RCN2, ATG2A, PSMD2, ILF3, ACTR2, RPS2, DYNC1LI1, NEDD4, CLIC5, RRBP1, PSMC4, PROSER2, ITGAV, EPDR1, HCFC1, NIPSNAP1, YWHAB, ACTA2, SND1, PSMC1, NUCLEOLIN, RPL15, RPL4,
PPP1R9B, MRPS9, PLS3, EXOSC9, AARS1, EIF3C, DAZAP1, PDZRN4, HYOU1, TNRC6B, SH3BP5, PDLIM7, FLNB, ELAVL1, PCED1B, ZSWIM9, RPS17, CLCF1, DERL1, CDC5L, PTPN12, PIP5K1C, KRT1, TTC21B, VAV2,
ZYX, GTF2I, DUT, KIF2C, SNRNP200, LRP1B, AP2S1, ARG1, RPL5, RPS27L, KRT6A, PWP1, PRKACA, KRT13, HNRNPA1L2, NKRF, HSPE1, LRP4, PTBP1, CALML5, TRA2A, ITIH1, LRRC1, KRT24, ACTN4,
PSMD11, NME1, TMOD3, MYLK3, PIK3R2, CLTCL1, PRPF31, DDX39A, ARSB, POLR2E, CCT4, MARS1, RPL3L, CAND1, KRT77, AHSG, CFH, CBR3, ALDH9A1, DCPH1, NSUN2, TIA1, PXN, ACAD11, BCAR1,
CSK, SSBP1, SMARCA5, CANX, EMD, STAU1, RPS24, DOK1, BZW1, AHCY, FLG, CCT6A, EFTUD2, DGKG, ARPC2, PPP2R2B, MYH9, NUP153, RAP2C, STXBP5, HSPA1L, ZC3HAV1, RPL12, PSMD1, CCAR1,
PSMD6, CCT2, EXOSC10, TPI1, AFDN, RACGAP1, PRRC2C, RPS4Y1, ABAT, RDX, SQSTM1, IL2RB, GNL2, HRAS, JUP, SERPING1, TMPO, PSMA7, TRIP12, GJC2, YBX1, PDIA6, OXSR1, WDR1, GNB2,
MDH2, HP1BP3, ZRANB2, CAVIN1, HMGB1, MED16, NCOA3, KRT9, SNRPD3, OBSL1, FIS1, AGO1, MCM5, FTSJ3, PRDX2, SSR1, MRPL44, TBL2, TENM3, RAB33B, LAMB2, KARS1, SRSF5, HNRNPC, NUDT21,
HNRNPA2B1, ARPC3, OR2T6, MPG, JAK3, RPS12, SLC1A5, CAPZA2, KHDRBS1, PRKAB1, ACSM2B, MDN1, MRPS31, CPNE1, RPS7, APOBEC3B, RUVBL1, DHX30, DSG1, PKLR, HPX, AIMP2, PRSS3, ACLY, PRKCSH,
MRPS21, ATP5F1A, GRWD1, TNK2, ATIC, ARF1, RPSA, SF3B2, CAPRIN1, HNRNPDL, RPS13, MDM2, POLR2A, HNRNPUL1, ARPC4, MYH7, NSDHL, PDGFB, PPBP, SLC25A4, GSK3A, PRXL2A, ADRA1B, RPL10A, DNAJC13,
ECH1, SHMT2, RPL13, SEC22B, VIM, ROCK1, APOA4, CPA1, ACTB, SF3B3, ESR2, POLR1F, PRKRA, SURF6, SPOUT1, AAK1, RAB10, SRRM2, CKAP4, RBM25, NHERF2, AMPD1, DHX29, QARS, IGHG1,
GIGYF1, CTNNA1, PPL, PKP1, TIAM1, LUZP2, HSP90AA1, TXN, CNGA3, CWC27, MYH14, HTRA1, SIN3A, TTR, LBR, WDR11, CACNA1I, SPRR1B, CHKB, KRAS, TOM1L1, F2, MED13, H2BC17, YTHDC2,
SEC23A, PKN2, DDX41, NCCRP1, FERMT2, EDC4, H2BC9, LCP2, DGKZ, CS, PALB2, ZNFX1, PHGDH, MYO1B, PIGK, NUP214, IL2RA, TUBA1C, RPL36AL, CPT1A, MAPKAPK2, SPECC1L, ZNF292, IQGAP1, IMPDH2,
MED24, CHLSN, RAB7A, KRT6C, SRRT, SERPINB13, TLN2, PPP1R12A, DHX9, MYH4, PTCH2, ACOX1, PRKCD, SPECC1, POLR1E, FNIP1, G3BP2, SF3A1, MVP, RPL24, SNRPD2, PABPC4, MPRIP, GNG2, PHKA2,
ACTG1, TCP1, EEF1G, RPS19, STIP1, PPP2R2D, APOE, IGF2BP2, RPS6KA4, CAT, MKI67, ITGB5, ACTBL2, MAP3K14, GSPT1, MRE11, RPS6KA6, TFRC, NOP58, DYNC1H1, GSK3B, CARM1, NIF3L1, ABLIM3, SEC61B,
MLEC, RPL36A, RPL11, AMPD3, GABARAPL2, TGM1, RPS15A, NOP2, AP3B2, DNM1, EIF4B, THOC6, PRDX1, DDR1, TP53BP1, PIK3R1, EPB41L3, BCLAF1, LRP11, ACTA1, DDX27, SERPINH1, CDCP1, RPL35A, EEF1B2,
HNRNPCL1, S100A9, S100A11, ATM, PELP1, ALYREF, CHMP2A, GABARAP, ARRB2, SRPK2, PSMD4, FBL, AIMP1, TANK, EIF4A1, YWHAZ, RPN1, UBAP2L, RARS1, NME2, GPRC5A, PRKAG1, RUVBL2, FLII, EPRS1,
SPTBN1, OR3A2, RPL14, PAK5, ABCF1, LARP4, SPTAN1, VAV1, FKBP1A, ASNS, H2AC13, CHD4, MYO1D, HP, PSMB4, UBR3, RPL8, RRP1, HNRNPA3, PABPC1, PLAG1, S100A16, CCT3, XRCC6, OR8D2,
MED17, KRT78, TUBB4A, RBBP4, RANBP6, ATP9A, PFN1, ITGB3, ETF1, PHC3, PTK2B, DSC2, ACACA, PDCD6, PDIA3, SCAF1, DNAJC10, WDR45B, ANXA4, AGO2, RESF1, MYL6, VTN, UBB, SRPK1,
STK10, ATG3, COPE, PREPL, B2M, KRT10, EIF5A, LUZP1, SENP3, NONO, KRT15, UBA52, KRT80, PCBD1, KYNU, RPL7A, DICER1, DST, AP2A1, ARPC1A, PRKAA2, MATR3, RASSF3, RPL30, SCN5A,
CSNK2A1, EGFR, CUL3, ATP5MG, SUB1, IPO7, RPL27, STK38, NEK9, CLTB, PIK3C2A, FSCN1, FLCN, POF1B, PRSS3P2, YBEY, STK4, EIF3L, TAF15, KIF3A, RPS4X, RAB1A, CDK2, PLA1A, ASAH1,
RPL32, GRB2, CYP4Z2P, ANAPC5, NOP10, SPTBN2, ACTC1, CORO1C, INTS1, UACA, PFKP, UNC45A, PSMD12, MYH10, ALDOC, APOA1, SHROOM3, IGHM, EIF3E, KRT82, MOB1A, WBP2, TUBB1, RPS29, EXOC6,
CALD1, MCM3, CCT7, WDR62, PRPF8, SNRPB, RBM47, GAB2, RBM43, MED12, APP, ALKBH7, NUP88, EIF4G3, PHB1, CLIC1, HUWE1, NAP1L1, YWHAE, GNB3, ZNF232, EIF2A, PRPF6, RPA1, CFD,
NPM1, EZR, VDAC2, WDR77, GAPDH, CWC15, DLAT, RPL28, CYP2C8, YWHAH, NXF1, UTP3, SF3B4, LRRFIP2, RPS6, ABLIM1, HRNR, ESYT1, C4A, XPO5, HNRNPH2, ARHGAP32, STK31, DTD1, CLTA,
CRB1, YES1, H1-10, PCMT1, SPATA31A7, TUBB, DDX20, PIK3R6, LAT, RYR2, HR, MYLK2, TUBA1B, MIF, PSMB1, CAMK2G, UBN1, LCK, HSPA9, BSN, CEP44, TMX1, EIF4G1, GFAP, RPF2,
CYCS, ALB, BRD8, KCNAB1, RPLP0, PRDX6, KRI1, PLA2G4F, QTRT2, TAGLN2, TRAPPC11, LAMB1, DLD, CORO1B, SRSF7, RPL29, FUS, HCFC2, PIP, APOC2, SNRPC, HNRNPH1, SRRM1, ARHGEF11, SERBP1,
RPL6, SEC24A, ZFR, ATAD3A, RFC2, H1-1, RBM14, BMP2K, PURB, SNRNP70, POM121, GOLGA4, ATP5F1B, NAA10, GPI, RPS6KA3, TCOF1, CGN, PDGFRB, ARPC5, SLC7A6, APEX1, SMC1A, GEMIN5, TRIM25,
TNPO1, MAPK8, PRPF19, RPS27, PUF60, NOP56, CTSA, LARS1, CASP4, AURKA, CPNE8, EFNA1, RFC4, RPL7, IGHG2, HNRNPF, KRT14, AKAP9, RPL13A, HNRNPU, ZNF512B, UBE2L3, RTCB, GART, HNRNPR,
BACH2, CDC16, CAD, SRP9, VPS13D, RPS10, C18orf32, RMDN3, AP2B1, PRPH, PRPF38B, PSMC2, RPS3A, GOLGB1, SERPINB2, KRT3, MYO6, SIK3, NRIP1, PRMT5, TAOK2, RRP12, POTEKP, IGKC, SMU1,
UPF1, LUC7L3, COPG1, HDLBP, CROT, HNRNPA0, RPS28, SCIN, LIMA1, SLC9A8, ARHGAP21, MAP1B, RBMXL2, IGF2BP3, NUDT1, PSMA4, TUBA1A, HDAC1, TFG, RAB15, KEAP1, C1QBP, BCKDHA, CFL2, LGALS3BP,
HDAC6, SYNPO, SRSF1, TOP2B, PRKDC, MYO3B, NUMA1, NKTR, GTPBP4, KCTD3, IDH1, DBN1, CFL1, HDHD5, AR, KRT6B, AGL, EIF5A2, RBBP7, CIRBP, NLRC4, PES1, MED27, RPL23, SACS,
CSE1L, CHM, RPS11, ARHGAP17, DNM1L, DNAH2, RFC1, SERPINB4, ANXA2, RAI14, RCC2, LDB3, H2AC21, SMTN, LGMN, LARP4B, PTPN11, DDX50, KRT17, H2AC4, SLA2, HSP90AB1, GSTP1, NSMAF, MYL12B,
MARK2, SERPINB3, U2AF2, MRPS2, KANK2, SVIL, THRAP3, UBR5, DHRS2, KYAT3, HADHB, RSL1D1, APOC1, HSPB1, SGO2, S100A8, NBR1, PF4V1, PPP3CA, LETM2, CCM2L, IDS, CLTC, SETX, RBM28,
RPL13AP3, TRIM21, TMED2, LONP1, RPS14, MYL4, KRT5, G3BP1, DDX1, MYO1A, H1-2, KRT76, TUBA8, MYL12A, SFPQ, MAP1S, ACO2, TUBA4A, HSP90B1, EXOSC4, DYNC1LI2, CALR, CALM1, MTHFD1, HSPA8,
TECR, CABLES1, DLGAP4, EIF3B, CCT8, LYAR, RPL35, DGKH, ACAD9, MLLT1, PIM1, IARS1, TOGARAM1, USP24, ACAA1, CTPS1, H2BC21, RANBP2, VAV3, RBMX, POP1, RPS23, H2BC12L, GEMIN4, FAM120A,
EPHA2, MED1, DARS1, GTF3C4, DEK, RAB39A, SIK2, PLOD3, QPCT, EIF2AK4, ARHGEF6, TRPV4, EIF3A, PRMT1, NPHS1, TUBB4B, RPS16, PIK3CB, PKM, LACTB, HNRNPH3, ENO2, PPP6R3, NOLC1, BRIX1,
EEF1D, FER, BUB3, HEBP2, PPP1CA, STRAP, CAMK2D, UBC, NCBP1, CHUK, YTHDF2, POLR1G, TSC22D1, RBM10, ENO1, BAIAP2L1, KHSRP, ARRB1, IL2, PIK3R4, HSP90AA2P, MYH7B, MTA2, SRP14, GLYR1,
LMO7, CD59, MRPL45, CPSF6, TKT, ATR, PTK2, RPS20, HACD3, INA, OPA1, COPB1, GCN1, DPY30, GNB1, MSH6, MARK3, RO60, RPS6KA1, ALDH2, MED14, PRKAA1, GOLGA3, RPS21, RANBP3,
RPL23A, TOP1, PDE4D, EEF2, TMEM160, MOV10, HSPH1, COPRS, SSR4, HSPA5, TIAL1, PLCB3, LEO1, PDE4B, SMARCC2, IGF2BP1, FBXO25, WDR18, KBTBD6, TNIK, ACTN3, COIL, CUL5, MRPS15, ATP2A2,
PLOD1, FN1, YWHAQ, KRT2, PPP1CB, NAT10, STAT1, LRRC59, PTCD3, KCNMA1, RPS9, SPINDOC, LARP1, MELK, GTF3C1, KRT19, RPS26, HNRNPAB, SARS1, GAK, DDX3Y, RGS3, DDX18, FAM91A1, ULK3,
RIMS2, NEFH, ANXA7, WDR36, NUP210, RPS25, SAG, PSIP1, CBR1, AKAP8, TIMM50, PARP1, DDX54, DYNLL1, ATP5F1C, DAGLB, PLEC, PRKAR2A, CAPZB, UBE2Q2, PPIA, HNRNPA1, CALCOCO2, KTN1, TPM4,
SCYL2, FHIT, DSC1, HADHA, RPN2, KLK3, EIF3D, PGAM2, PGM2, CST3, DLST, TRAP1, AGA, WASL, PYGB, TPM2, BCAP31, HSPA7, CDH2, LAS1L, ASB2, FXR2, TUBB2A, RAN, NDUFS1,
CSNK1A1L, RALY, GRAP2, GTF3C3, KRT4, SRC, SPIN3, PIK3CA, DDOST, BOLA2, ATP5PO, TMED10, RAB11FIP5, DNTTIP1, CASP3, SAFB2, SIPA1L2, GOLGA2, SPAST, IGDCC4, CLCA2, H3C2, ITGA2, RPL37A, NRAS,
MRPS27, CBLB, HEATR4, MAPK1, ZC3H18, RANBP9, EEF1A1, HSPA6, IL2RG, GCC2, SYK, SLC3A2, H3-3A, MIA2, PRKCI, CNTRL, GTF3C2, NBPF8, AP3D1, SSB, DMD, KIF26A, PLCG1, LMNA, GAB1,
NACA, NIPSNAP2, TTN, GANAB, PRKCA, RANGAP1, TEX10, RPLP1, LUC7L2, DECR1, APOA2, RPS3, MAPK14, MRPS5, PURA, FASN, PKN1, EEF1A2, VPS35, SRSF2, GNL3, KIAA0232, H2BC13, PPRC1, SDHB,
MAP3K11, STK38L, TBK1, ARHGAP1, H4C6, DYNC1I2, SYNGAP1, G6PD, SMN2, MARK4, NUAK1, MED23, PSMC6, SPR, LYZ, PRKAG2, NQO2, BICD1, HSD17B4, CDK13, VPS45, PAWR, SEMG2, KRT8, F7,
CAPZA1, ACTG2, AHNAK, PSMD3, AURKB, PRP4K, SLC25A13, ABCD3, EIF3G, H2AC19, XRCC5, XRN2, CAMK1D, SAMHD1, FLG2, DNAH3, BAZ1A, TPR, IDH2, MYO1C, SLC25A3, ESR1, ARPC5L, MYH13, SNRPE,
TNPO2, VCL, IPO5, PGAM5, ACADM, SCN1A, S100A6, TMED9, PTPN23, ANP32B, PABPC1L, CRKL, TBKBP1, PBRM1, ARHGEF12, PDPK1, RCBTB1, AZI2, EWSR1, AP1M1, CTTN, ALDH3A2, EPPK1, PRDX3, TGM3,
RLF, POLR1C, SUPT16H, P4HB, CLNS1A, ANK2, KRT7, GARIN5B, TPM1, SYNCRIP, TRIM28, PIP5K1A, RPL18, EIF3I, RPL19, PSMA6, PFKL, DOK6, FBXO22, DGKE, GSTM3, APLP1, PABPC3, NPEPPS, TRIM24,
SNRPD1, PSMA2, ITPR3, GNB4, RPL31, STK39, CNDP2, THEM6, GTF3C5, PCBP2, ANXA6, RPS8, TNK1, FLNA, FMR1, UBD, SDC3, TUBA3C, S100A7, PEG3, PGK1, DNAJA2, RPL10L, SHC1, HPRT1,
LSM2, EIF3H, PSMA5, SRSF10, AP2M1, NEXN, RPS5, GSTM1, CDC73, PRDX4, U2SURP, SNRPG, PFKFB3, RRP1B, NEBL, MOGS, HNRNPK, JARID2, SEC24C, APOC3, PKP3, OTUB1, MYBBP1A, TBC1D2B, LGALS7B,
DKC1, PPP2R1A, TOP2A, COPB2, ARR3, PSMB2, SURF4, RPL3, ILF2, CAMTA1, ARFGEF2

Set: GSN
gelsolin. The protein encoded by this gene binds to the "plus" ends of actin monomers and filaments to prevent monomer exchange. The encoded calcium-regulated protein functions in both assembly and disassembly of actin filaments. Defects in this gene are a cause of familial amyloidosis Finnish type (FAF). Multiple transcript variants encoding several different isoforms have been found for this gene. [provided by RefSeq, Jul 2008] (NCBI Entrez Gene Database, 2934)
Link: http://www.ncbi.nlm.nih.gov/gene/2934
